GO term: intracellular potassium ion homeostasis
Species: Candida tropicalis MYA-3404
Database: Gene Ontology annotations
Description: A homeostatic process involved in the maintenance of a steady state level of potassium ions within a cell.
Identifier: GO:0030007
Synonyms: cellular potassium ion homeostasis
Parent terms: is a intracellular monoatomic cation homeostasis; is a potassium ion homeostasis
Aspect: biological process
Evidence codes: IEA electronic annotation

Genes annotated directly (3):
- CNH1 (Cnh1p): acts upstream of or within, IEA
- TOK1 (Tok1p): acts upstream of or within, IEA
- TRK1 (Trk1p): acts upstream of or within, IEA
